egl-5 (Homeobox protein egl-5)
Caenorhabditis elegans, TFLink, small- and large-scale evidence

Targets (1095):
strl-1, nhr-35, mafr-1, rpn-5, unc-108, rbg-3, mre-11, mdt-22, pcn-1, exos-9, rps-27A, gly-9, ears-2, dagl-2, egl-30, ucr-1, zyg-1, hmgs-1, eef-1G, sec-16A.2, ccdc-47, npp-22, trap-3, hsp-110, fbxc-23,
rpl-37A, nmad-1, pisy-1, smu-1, rpl-24, swt-1, gsnl-1, scc-1, tufm-2, sup-35, suca-1, serp-1.1, rskd-1, rpl-30, lin-7, aqp-9, exos-3, rps-9, cox-5A, ska-1, enpl-1, ucr-2.1, rga-8, btbd-10, tag-294,
nsf-1, nuo-1, ctg-1, atf-2, dnj-11, mcm-10, natc-1, coa-5, lsy-22, icd-2, dlk-1, rpl-19, mat-1, atp-1, sir-2.2, eef-1B.1, pqn-87, tipn-1, hach-1, agl-1, dnj-22, ran-1, isw-1, ints-11, romo-1,
gras-1, cpsf-1, zig-7, cam-1, otub-2, atg-16.2, pyp-1, cebp-1, rpl-32, let-630, lin-35, ire-1, glit-1, mog-1, sacm-1L, pbrm-1, fbxl-1, ppm-1.H, mcm-4, nog-1, nrde-4, eas-1, emre-1, ceh-76, ints-1,
hrpf-1, ama-1, arp-11, cap-1, hda-6, cnt-2, cyp-33C9, ags-3, ubr-4, mrck-1, cct-6, sms-2, pas-2, egl-5, dnj-19, nhx-5, rps-2, pqn-59, mrpl-55, simr-1, rbm-39, ubc-20, clpp-1, rbd-1, pbs-7,
ztf-9, cra-1, pas-5, ptp-3, asg-2, unc-112, nhr-40, cls-2, lin-53, chmp-7, mog-4, fbxa-3, crh-1, swp-1, plrg-1, glb-8, cyn-1, ska-3, met-1, nucb-1, apg-1, smg-1, daf-31, maa-1, mrpl-47,
tmed-10, ctf-4, rsp-1, akap-17A, mxl-2, atg-18, tgn-38, pfd-1, pigm-1, clec-53, rps-8, dhhc-10, mex-1, mvb-12, cest-5.1, rps-23, eif-2beta, cup-14, sbt-1, tpp-2, dhhc-7, ogt-1, ppk-3, mes-6, hsp-6,
sti-1, rpn-1, copa-1, tmed-1, eel-1, rps-4, spcs-2, rsl-24D1, scpl-3, pqn-27, hxk-2, rec-1, dld-1, epn-1, nhr-184, sop-2, pcmd-1, taf-12, dur135, acs-2, egg-5, ints-5, bath-38, plpp-1.2, fib-1,
kal-1, usip-1, sam-4, ppm-1.A, haf-3, natb-1, pinn-1, kin-1, lsm-7, rbg-2, efn-2, eif-3.J, akir-1, gpb-2, ipla-3, copg-1, gpd-2, col-34, rpb-3, mrps-17, wapl-1, rsp-5, sur-2, asb-2, erfa-3,
taf-6.2, rpt-2, his-1, wee-1.3, kin-3, glr-6, swsn-6, vhp-1, col-8, ccz-1, din-1, spn-4, abcf-2, btb-14, tmbi-4, top-2, rpl-3, thoc-7, twk-5, rfc-4, pfd-5, ceh-92, rrsr-1, rpl-38, vha-15,
tank-1, clec-264, tasp-1, scc-2, trr-1, vps-32.1, aagr-3, cyn-8, twf-2, hlb-1, ikb-1, tcab-1, dnc-1, vps-52, ddp-1, tram-1, nhr-142, ribo-1, rab-11.1, rsr-1, frg-1, lec-4, elo-1, cyn-3, memb-1,
nep-26, mcrs-1, lin-13, atp-2, vps-60, cas-1, rpt-4, dur-1, rsp-6, kbp-1, tin-9.2, gmeb-1, spds-1, rict-1, lin-17, gcc-1, vha-8, nol-58, unc-14, mab-20, math-33, rpl-18A, snt-5, gpx-5, ceh-39,
gbf-1, hlh-30, ceh-20, prp-8, disl-2, cyn-7, tsp-12, tag-30, rsp-8, col-2, adr-1, rfl-1, tub-2, mif-4, gst-5, adah-1, mtch-1, rpl-29, gss-1, rig-1, lgg-1, ant-1.1, ife-3, nhr-190, pbo-6,
tag-278, fbxb-58, mcm-5, bir-1, ifet-1, mdf-2, rpb-4, pcyt-2.2, hil-1, sas-4, sul-1, aps-1, htz-1, rps-15, rpl-12, tam-1, sfxn-5, nhl-2, srp-7, cyc-2.1, rpy-1, ost-1, tos-1, cdk-9, zak-1,
lig-4, immp-1, nol-10, wdr-23, pcm-1, brc-1, him-17, dsh-1, efhd-1, unc-89, tftc-1, npp-13, apb-1, stl-1, aps-3, ndc-80, zip-2, hpo-9, cox-6B, clec-149, ugt-65, sfxn-1.2, hira-1, gtbp-1, rrf-3,
polh-1, mpz-5, tbb-1, rps-21, rsp-3, hsp-60, sqd-1, cnnm-2, pes-9, gpr-2, snt-2, sre-23, pqn-70, grld-1, rbmx-2, hst-2, sec-3, ttr-51, lact-4, nspa-5, mib-1, aipl-1, suco-1, cdc-6, mcd-1,
atg-16.1, rsp-2, ced-9, cct-8, lir-3, ina-1, spdl-1, suf-1, ddx-15, tsp-21, cox-14, mek-5, rps-3A, aha-1, vps-51, fust-1, xrep-4, nape-1, hpr-9, spe-39, usp-39, snx-1, nrd-1, ubr-5, umps-1,
emb-27, sdz-38, tiam-1, clp-4, nuaf-1, myrf-2, cebp-2, farl-11, rnf-121, mev-1, vbh-1, tmem-107, ajm-1, fbxc-19, vps-50, arx-3, hlh-1, inx-13, rpl-15, mab-5, stdh-1, dpy-23, erd-2.1, cct-1, mma-1,
nlp-4, dnj-14, uba-5, unc-73, cdk-4, cdc-14, mes-2, tns-1, pabp-2, ncs-2, czw-1, kbp-3, cox-4, hyls-1, klp-18, del-10, nhr-256, slrp-1, fox-1, ima-3, exos-2, enu-3.2, tre-1, tbc-18, unc-36,
ttr-24, chst-1, hat-1, rps-5, pmp-3, shw-1, sly-1, cpg-4, tlp-1, txdc-9, srd-4, pde-2, usp-3, jun-1, hint-3, fbxa-90, col-71, alfa-1, clsp-1, nfyc-1, rpn-6.1, aco-2, nfya-1, dnsn-1, tomm-20,
rps-12, rps-6, rpl-18, taf-4, ran-4, unc-37, tdp-1, dot-1.1, sdha-1, rfc-1, rpb-8, imb-3, zfp-1, rpl-23, rpn-9, drr-2, icd-1, ergi-3, txt-7, mrp-2, coa-3, ubl-5, snr-6, gpx-6, zip-4,
rbm-3.2, abhd-12, gtsf-1, ruvb-2, nxf-1, mrt-2, mask-1, car-1, emr-1, jmjd-4, supr-1, rps-28, agxt-1, acs-19, phb-2, mtcu-2, xbp-1, gpc-2, manf-1, ubc-3, pcaf-1, cox-6C, mig-5, attf-3, lron-10,
atp-3, nfx-1, ntl-2.1, gad-1, ift-81, edc-4, copz-1, rpl-5, mrpl-49, shc-1, eef-2, alh-9, mrpl-9, atad-3, exoc-7, ttc-37, spr-1, ppgn-1, smc-3, ttr-45, jmjc-1, rgs-4, mec-5, gstk-2, rps-25,
let-858, smgl-2, ceh-100, arx-6, ekl-4, rpl-26, pdi-6, rde-3, ahsa-1, daf-10, lmn-1, rps-24, swsn-3, imp-2, pdhk-2, pbs-1, hot-2, ubxn-6, iars-1, mut-15, sec-61.B, mel-46, gta-1, hxk-3, tbc-11,
hrpa-1, prp-31, rps-15A, erfa-1, rnf-1, sym-3, rnt-1, bath-42, hex-3, gmps-1, rme-4, dnj-9, txbp-3, dhhc-1, ufd-2, eif-1.A, ztf-7, taf-3, zipt-9, hcp-6, mnk-1, mdt-6, copb-2, wip-1, tag-281,
tin-9.1, zwl-1, sax-2, lex-1, pqn-20, ubq-2, nurf-1, ttc-4, aagr-2, smc-5, tost-1, rps-26, cids-2, pfs-2, fkb-2, cdc-48.1, dhs-8, pph-4.1, best-1, teg-1, ssb-1, eef-1A.1, pfd-3, vdac-1, rab-18,
rps-17, ubc-12, rpl-4, mdt-1.2, dcaf-1, lin-5, pcrg-1, pro-3, txt-13, trpp-9, eif-3.C, eaf-1, cpg-9, mak-2, rnp-6, ubc-7, cyn-4, pges-2, ndx-6, cel-1, rack-1, cmt-1, rpl-35A, jhdm-1, swsn-9,
mcp-1, twk-40, rib-2, mccc-1, snr-3, twk-48, dpl-1, ify-1, cpt-2, rbm-25, tba-1, hsp-1, acr-15, tbc-14, perm-3, oga-1, rpl-36, rde-4, set-21, mdt-19, madf-2, zyg-8, pab-1, mboa-7, zhit-1,
ztf-27, tnt-3, unc-40, aip-1, ssup-72, pxd-1, gba-3, tbc-1, clic-1, mrpl-28, sqv-6, gfi-3, wdr-5.3, tag-65, dpm-3, ntl-11, rps-13, unc-80, mel-28, hsr-9, glp-1, syf-2, wwp-1, cey-2, hel-1,
unc-62, cye-1, cec-5, let-607, rpl-7, dnj-16, ufd-3, cdk-7, algn-5, smu-2, rbbp-5, twk-43, acs-16, npp-12, ztf-3, snr-2, orc-3, lsy-2, klc-1, rpl-21, rps-10, tent-5, cyc-1, num-1, eif-3.B,
jtr-1, vpr-1, syx-5, ceh-38, git-1, wve-1, idhb-1, unc-49, rad-54.L2, rad-23, srh-16, dcn-1, hst-6, prx-1, exoc-8, ile-2, praf-3, ego-2, csc-1, nhr-132, aakg-5, dad-1, mans-3, snpc-1.1, npp-7,
rae-1, kbp-4, row-1, aman-2, rbr-2, sna-2, pek-1, srm-3, bmy-1, pgk-1, rps-20, gst-27, epc-1, acr-7, szy-20, mdh-2, pld-1, daf-19, lpd-2, cash-1, nhr-48, grl-24, sws-1, gex-3, kars-1,
ret-1, bir-2, cap-2, tag-340, hgap-2, gap-2, drap-1, mrpl-23, sdc-2, let-70, ins-39, rpb-12, cmk-1, rpl-36A, nol-56, lit-1, cav-2, exos-8, ddo-2, denn-4, rbm-12, acin-1, npp-14, paa-1, spat-2,
nap-1, rpl-13, cyp-13A2, ztf-13, exos-4.1, alg-1, rbm-3.1, atgp-1, attf-2, spcs-3, rps-14, mec-7, ttr-16, npp-3, hinf-1, rab-5, larp-1, fipr-17, ttx-7, clu-1, cwn-1, nhr-47, tim-1, nbet-1, dli-1,
emb-1, rog-1, cey-4, FKBP-2, gst-43, chch-3, fkb-6, ttr-25, lpd-3, ucr-2.2, smg-8, nmtn-1, bath-36, rpl-22, par-2, fbxb-85, evl-14, lin-46, rps-7, sco-1, sri-19, ppt-1, imb-1, hmg-4, rpl-10L,
rab-7, snb-1, rps-3, smr-1, aly-2, miz-1, hxk-1, rpl-34, ubxn-1, hrpu-2, ubxn-2, tag-52, let-526, cdl-1, pas-4, cul-1, calm-1, acl-4, anmt-2, atg-3, lin-54, sri-5, rars-1, rpn-3, dip-2,
rps-19, zip-1, rpn-12, gly-12, ttc-7, rpsa-1, col-63, dcp-66, cogc-2, npp-8, tag-280, ubql-1, ran-5, rpl-28, mett-10, hcp-3, gcy-33, ash-2, nhr-57, tald-1, set-26, fbxa-141, ipla-6, aakg-4, aakg-3,
allo-1, scd-1, sor-3, egl-45, eif-2Bbeta, mig-2, orc-5, atx-2, fbxa-10, rom-4, spp-22, atf-6, oaz-1, malt-1, xnd-1, lsd-1, sup-1, lect-2, rde-10, nos-3, rpb-11, pifk-1B, atm-1, mrpl-45, smcl-1,
emb-5, dpy-22, cox-5B, ptp-1, ubc-25, rin-1, maph-1.3, zipt-7.1, sma-9, fkh-7, rsp-7, rgr-1, gfm-1, pif-1, csb-1, efl-1, tcer-1, nstp-8, gcn-1, mrg-1, sgt-1, pfn-3, ekl-5, mdl-1, cah-5,
cdk-11.2, rpl-6, vig-1, srpa-68, crt-1, rps-29, hut-1, alx-1, pdi-3, snr-4, mrpl-17, ddx-17, efa-6, mrps-16, maph-1.1, gob-1, iff-2, nhr-32, tba-2, unc-53, mbk-1, cJTB-like, col-38, hrpk-1, sip-1,
zipt-11, ndk-1, fem-3, aps-2, rpn-11, mans-4, lin-9, pals-27, hrpu-1, sec-61.G, amph-1, slc-25A32, snpc-3.4, sec-24.1, mrpl-40, lec-1, ppm-1.G, rpl-17, tag-77, mrps-7, tiar-1, ifbp-1, mrps-35, eif-3.E, set-4,
nspc-17, unc-26, tag-322, rbm-7, trap-2, gld-3, ima-2, rpt-1, uev-1, epg-7, lmd-3, eif-2Bgamma, ubc-9, taf-11.2, gei-14, ten-1, madf-11, rbc-2, mif-3, act-4, zig-6, pqn-51, rpl-11.2, bag-1, isy-1,
timm-23, rfp-1, nra-2, rps-27, pash-1, dnj-28, prp-19, seip-1, bckd-1A, enu-3.1, phip-1, ife-4, cept-2, rpl-31, snap-1, rpl-35, mrpl-12, prp-6, xpo-3, lin-28, nrde-2, srr-10, pqbp-1.1, athp-1, phm-2,
rpl-14, aspm-1, rplp-0, hsp-90, eef-1B.2, dog-1, arrd-19, pqn-21, cpf-1, spr-2, rpl-41.2, nprt-1, rpl-7A, lsm-1, nmat-2, cyb-1, cdt-1, lsy-13, pals-22, set-16
